Gene list: GOMF_CCR1_CHEMOKINE_RECEPTOR_BINDING
Species: Mus musculus
Database: MSigDB 2026.2.Mm, GO molecular function
Description: CCR1 chemokine receptor binding
Exact source: GO:0031726

Members (8):
- Ccl4 (C-C motif chemokine ligand 4)
- Creb3 (cAMP responsive element binding protein 3)
- Ccl12 (C-C motif chemokine ligand 12)
- Ccl9 (C-C motif chemokine ligand 9)
- Ccl5 (C-C motif chemokine ligand 5)
- Ccl6 (C-C motif chemokine ligand 6)
- Ccl3 (C-C motif chemokine ligand 3)
- Ccl7 (C-C motif chemokine ligand 7)
